primary hypoalphalipoproteinemia 1
Danio rerio, Alliance of Genome Resources disease annotations

A hypolipoproteinemia that is characterized by low levels of high-density lipoprotein in the blood and that has material basis in heterozygous mutation in the ABC1 gene on chromosome 9q31, which is also the site of mutations causing Tangier disease.

Identifier: DOID:0080957
Synonyms: familial HDL deficiency; familial HDL lipoprotein deficiency disease; familial high density lipoprotein deficiency; familial high density lipoprotein deficiency disease; HDL deficiency, type 2; low serum HDL cholesterol
Parent terms: is a Hypoalphalipoproteinemias
Evidence codes: IEA electronic annotation

Associated genes (2):
- abca1b (ATP binding cassette subfamily A member 1b): implicated via orthology, IEA based on ABCA1 (Hsa)
- abca1a (ATP binding cassette subfamily A member 1a): implicated via orthology, IEA based on ABCA1 (Hsa)
